negative regulation of translational frameshifting
Dictyostelium discoideum, Gene Ontology annotations

Any process that stops, prevents or reduces the frequency, rate or extent of translational frameshifting.

Identifier: GO:2001125
Parent terms: is a negative regulation of translational elongation; is a regulation of translational frameshifting
Regulates: negatively regulates translational frameshifting
Aspect: biological process
Evidence codes: IBA biological aspect of ancestor

Genes annotated directly (3):
- DDB_G0285531 (hypothetical protein): involved in, IBA
- gpbB (hypothetical protein): involved in, IBA
- DDB_G0285529 (hypothetical protein): involved in, IBA
